microRNA set: Spast
Species: Mus musculus
Database: miEAA, miRTarBase mature

microRNAs (4):
mmu-miR-17-5p, mmu-miR-30e-5p, mmu-miR-26a-5p, mmu-miR-1958
